# PD227777

Organism: Homo sapiens
Source: Probes & Drugs

Targets (4):
- MAPT (microtubule associated protein tau): biochemical pActivity 5.5
- TP53 (tumor protein p53): biochemical pActivity 5.0
- AMPC: biochemical pActivity 5.5
- TGR: biochemical pActivity 5.5
